Organism: Homo sapiens
Source: ChEA3 tissue library, innate immunity
Content: genes co-expressed with the factor in samples of this tissue

Co-expressed genes (300):
PMS2P2, RP11-77K12.1, FRG1KP, ARV1, CAVIN3, UBE2L5, EPN3, IGKV1-33, HMGN2P4, DZANK1, IGKV1-12, IGKV1-16, IGKV3D-15, XXBAC-BPG248L24.12, MPC1, SLC7A5P2, IGKV1-27, BCKDHA, RP11-145E5.5, RP11-615J4.4, IGKV1-6, GOT2, CCDC7, ZMYND12, IMP3,
TIMM10B, UTP15, CIDECP1, AC000367.1, EIF1AY, CRLF3, MPHOSPH6, PPP2R1B, RAB6C-AS1, XXBAC-BPG181M17.5, GDAP2, METTL25, MAIP1, SKP2, SDHAP3, PDK3, ZMYND10, C9orf85, AP000568.2, IGKV1-17, RP11-79P5.10, ACTBP7, SERPINB5, PSMC1P4, RRAS,
TRAJ22, COQ8B, FAAP24, CYP21A1P, NPRL2, FTH1P22, ZNF169, SNAPC5, RMDN2, RP11-20I23.3, PCGF1, AC018755.18, DUSP28, NPAT, GAPDHP70, PIP4P2, C4BPA, MRPL18, RAD51C, MAP10, HMGN2P21, CTD-2583A14.10, RP6-159A1.2, DPH6, ZNF343,
ZNF713, PRPS2, CATSPERE, MED6, MTCO1P15, PCYOX1L, ABHD14A-ACY1, ZNF273, DEPDC1B, STXBP4, CD2, ZNF43, MTND2P29, DEPDC7, HMGB1P1, HCCS, ACTG1P17, NSUN4, FBXL22, RP11-400K9.1, CTC-232H10.1, NUBPL, HEATR3, TMSB4XP4, RP3-468K18.5,
ANKRA2, FEV, ATP6V1G2-DDX39B, CDK2AP2, RP11-1217F2.1, RP11-398A8.1, RPS2P32, PPP1R12BP2, AC005336.4, CTD-2224J9.7, RP11-334E6.2, CEACAM5, PIK3R4, AMDHD1, SRPRA, XXBAC-B476C20.10, HMGN2P17, PRKAB1, TXNDC9, NKX2-3, CD6, UBA3, RP11-333E13.2, THAP12P1, ZNF487,
SHLD3, VSIG10L, CNNM3, POLDIP2, SLX9P1, RP11-599B13.6, TAF1B, EDEM2, SLC16A6P1, C2orf68, HDAC1P2, RP1-169K13.3, SUMF2, SRD5A3, DNAJC24, SLC25A53, TMEM80, POMC, AFG3L1P, RP11-302M6.4, EFHB, IGKV1D-12, PLA2G5, LRR1, AP1M1,
DCP1B, SERPINA10, SDCBP2, LPCAT4, PPP1CA, LSM4, ANOS2P, HPGD, ZNF737, CSTF1, DRG2, ANKRD20A8P, POC1B, PMS1, POLR3F, MED8, LSM1, ERG28, PCBD1, TMEM42, MESD, ATG4C, HCG4P5, PPP2R3C, RPAP1,
EXOSC3, DPP3, TMEM59, RTEL1P1, RP13-88F20.1, C1orf74, G6PC3, PGA3, CTD-2248H3.1, IGKV6-21, KIF23, ELL2P2, RP11-810D13.1, RARRES2P1, NTNG1, HCG4B, RP11-576N17.3, PPIB, ABCC6P1, IGKV2-30, MRPL32, HSPA14, MOCS3, CTDSPL2, IVNS1ABP,
TRAJ61, RP11-492C2.1, ZNF174, TOR1A, TIMM9P1, ANKRD30BP1, CHRNA2, LRRC72, IL2RG, INTS15, TRAV36DV7, UNC50, KRT85, SLC35B1, RP1-39G22.4, CLHC1, MTCO2P2, RP4-654C18.1, OR7E121P, KRT38, POLR2H, TRAJ13, RP11-206L10.8, TSLIG2, XXBAC-B476C20.11,
SNRPCP10, TRAJ57, TRAJ58, TSPY2, RP11-247I13.6, TRAJ40, TRAJ59, TRAJ36, TSPY1, RP11-307F22.2, RP11-1O2.2, IGHV4-39, TRAJ16, KLK9, TSPY9, TRAJ14, HAUS6P2, NDUFS5P2, TRAJ30, KRT25, MIPEPP1, TRAJ56, RPS27AP3, HGH1, BCL2L12P1,
TRAJ54, UBXN8, UBTFL3, LINC02694, PDIA3P2, CIB4, OR7E15P, LAIR1, TMEM14B, IGHV4-28, TRAV41, RP4-725G10.4, CTD-2200P10.1, BRS3, RP11-462H3.2, RP11-564D11.3, C17orf78, TSEN15P1, SLC16A5, RNASEL, IL21, TRBV12-3, SNRPGP15, PRMT7, FAM197Y3,
CIAPIN1, NDUFAF6, CTD-2302E22.5, DRD5, GZMH, GARIN1B, RP11-617J18.1, PDCD2L, SLFN14, RP11-343C2.9, LSP1P2, NUP210P3, R3HCC1L, IGFL1P1, TRBJ2-5, TATDN1, CYP3A4, PSKH2, CHIAP3, DYNLL1P2, RPS5P2, ABHD13, IMP4, RP5-854E16.2, GTF2H1

Transcription factor: ZNF596 (zinc finger protein 596)
